Organism: Homo sapiens
Source: Harmonizome dataset GO Biological Process Annotations 2015
Set type: biological process

Genes (139):
- ADAM8 (ADAM metallopeptidase domain 8)
- ADORA2B (adenosine A2b receptor)
- ADRA2A (adrenoceptor alpha 2A)
- ADRA2B (adrenoceptor alpha 2B)
- ADRA2C (adrenoceptor alpha 2C)
- ALK (ALK receptor tyrosine kinase)
- AVPI1 (arginine vasopressin induced 1)
- AXIN1 (axin 1)
- BIRC7 (baculoviral IAP repeat containing 7)
- BMP2 (bone morphogenetic protein 2)
- C1QTNF2 (C1q and TNF related 2)
- C5 (complement C5)
- C5AR1 (complement C5a receptor 1)
- CCL19 (C-C motif chemokine ligand 19)
- CD74 (CD74 molecule)
- CD81 (CD81 molecule)
- CDK1 (cyclin dependent kinase 1)
- CRIPTO (cripto, EGF-CFC family member)
- CSPG4 (chondroitin sulfate proteoglycan 4)
- CXCR4 (C-X-C motif chemokine receptor 4)
- DAB2 (DAB adaptor protein 2)
- DAB2IP (DAB2 interacting protein)
- DAXX (death domain associated protein)
- DBNL (drebrin like)
- DRD4 (dopamine receptor D4)
- EFNA1 (ephrin A1)
- EPGN (epithelial mitogen)
- ERCC6 (ERCC excision repair 6, chromatin remodeling factor)
- EREG (epiregulin)
- ERP29 (endoplasmic reticulum protein 29)
- FCER1A (Fc epsilon receptor Ia)
- FGF10 (fibroblast growth factor 10)
- FGF2 (fibroblast growth factor 2)
- FPR1 (formyl peptide receptor 1)
- FRS2 (fibroblast growth factor receptor substrate 2)
- GAB1 (GRB2 associated binding protein 1)
- GHR (growth hormone receptor)
- GHRL (ghrelin and obestatin prepropeptide)
- GNG3 (G protein subunit gamma 3)
- GRM1 (glutamate metabotropic receptor 1)
- GRM4 (glutamate metabotropic receptor 4)
- HACD3 (3-hydroxyacyl-CoA dehydratase 3)
- HGF (hepatocyte growth factor)
- IKBKG (inhibitor of nuclear factor kappa B kinase regulatory subunit gamma)
- IL1B (interleukin 1 beta)
- INSR (insulin receptor)
- IQGAP3 (IQ motif containing GTPase activating protein 3)
- IRAK1 (interleukin 1 receptor associated kinase 1)
- IRAK2 (interleukin 1 receptor associated kinase 2)
- ITGA1 (integrin subunit alpha 1)
- KIT (KIT proto-oncogene, receptor tyrosine kinase)
- LPAR1 (lysophosphatidic acid receptor 1)
- LPAR2 (lysophosphatidic acid receptor 2)
- LPAR3 (lysophosphatidic acid receptor 3)
- LRRK2 (leucine rich repeat kinase 2)
- MADD (MAP kinase activating death domain)
- MAP2K1 (mitogen-activated protein kinase kinase 1)
- MAP2K2 (mitogen-activated protein kinase kinase 2)
- MAP2K3 (mitogen-activated protein kinase kinase 3)
- MAP2K4 (mitogen-activated protein kinase kinase 4)
- MAP2K5 (mitogen-activated protein kinase kinase 5)
- MAP2K6 (mitogen-activated protein kinase kinase 6)
- MAP2K7 (mitogen-activated protein kinase kinase 7)
- MAP3K1 (mitogen-activated protein kinase kinase kinase 1)
- MAP3K10 (mitogen-activated protein kinase kinase kinase 10)
- MAP3K11 (mitogen-activated protein kinase kinase kinase 11)
- MAP3K14 (mitogen-activated protein kinase kinase kinase 14)
- MAP3K2 (mitogen-activated protein kinase kinase kinase 2)
- MAP3K20 (mitogen-activated protein kinase kinase kinase 20)
- MAP3K21 (mitogen-activated protein kinase kinase kinase 21)
- MAP3K3 (mitogen-activated protein kinase kinase kinase 3)
- MAP3K4 (mitogen-activated protein kinase kinase kinase 4)
- MAP3K5 (mitogen-activated protein kinase kinase kinase 5)
- MAP3K6 (mitogen-activated protein kinase kinase kinase 6)
- MAP3K7 (mitogen-activated protein kinase kinase kinase 7)
- MAP3K9 (mitogen-activated protein kinase kinase kinase 9)
- MAP4K1 (mitogen-activated protein kinase kinase kinase kinase 1)
- MAP4K2 (mitogen-activated protein kinase kinase kinase kinase 2)
- MAP4K5 (mitogen-activated protein kinase kinase kinase kinase 5)
- MAPK1 (mitogen-activated protein kinase 1)
- MAPK10 (mitogen-activated protein kinase 10)
- MAPK11 (mitogen-activated protein kinase 11)
- MAPK14 (mitogen-activated protein kinase 14)
- MAPK3 (mitogen-activated protein kinase 3)
- MAPK8IP3 (mitogen-activated protein kinase 8 interacting protein 3)
- MAPKAPK2 (MAPK activated protein kinase 2)
- MAPKAPK3 (MAPK activated protein kinase 3)
- MAPKAPK5 (MAPK activated protein kinase 5)
- MDFI (MyoD family inhibitor)
- MDFIC (MyoD family inhibitor domain containing)
- MET (MET proto-oncogene, receptor tyrosine kinase)
- MOS (MOS proto-oncogene, serine/threonine kinase)
- MUC20 (mucin 20, cell surface associated)
- MUL1 (mitochondrial E3 ubiquitin protein ligase 1)
- NEK1 (NIMA related kinase 1)
- NOD1 (nucleotide binding oligomerization domain containing 1)
- NOD2 (nucleotide binding oligomerization domain containing 2)
- NTF3 (neurotrophin 3)
- NTRK3 (neurotrophic receptor tyrosine kinase 3)
- P2RX7 (purinergic receptor P2X 7)
- PAK3 (p21 (RAC1) activated kinase 3)
- PDE6G (phosphodiesterase 6G)
- PDE6H (phosphodiesterase 6H)
- PIK3CB (phosphatidylinositol-4,5-bisphosphate 3-kinase catalytic subunit beta)
- PKN1 (protein kinase N1)
- PLA2G1B (phospholipase A2 group IB)
- PLCE1 (phospholipase C epsilon 1)
- PRKAA1 (protein kinase AMP-activated catalytic subunit alpha 1)
- PROK1 (prokineticin 1)
- PROK2 (prokineticin 2)
- PTPN11 (protein tyrosine phosphatase non-receptor type 11)
- PXN (paxillin)
- RIPK1 (receptor interacting serine/threonine kinase 1)
- RIPK2 (receptor interacting serine/threonine kinase 2)
- RPS27A (ribosomal protein S27a)
- S1PR2 (sphingosine-1-phosphate receptor 2)
- SAA1 (serum amyloid A1)
- SBK2 (SH3 domain binding kinase family member 2)
- SHC1 (SHC adaptor protein 1)
- SHC2 (SHC adaptor protein 2)
- SOD1 (superoxide dismutase 1)
- SPAG9 (sperm associated antigen 9)
- SYK (spleen associated tyrosine kinase)
- TAB1 (TGF-beta activated kinase 1 (MAP3K7) binding protein 1)
- TAB2 (TGF-beta activated kinase 1 (MAP3K7) binding protein 2)
- TAB3 (TGF-beta activated kinase 1 (MAP3K7) binding protein 3)
- TGFA (transforming growth factor alpha)
- TGFB3 (transforming growth factor beta 3)
- THBS1 (thrombospondin 1)
- TLR4 (toll like receptor 4)
- TNF (tumor necrosis factor)
- TNFSF11 (TNF superfamily member 11)
- TP73 (tumor protein p73)
- TRAF6 (TNF receptor associated factor 6)
- UBA52 (ubiquitin A-52 residue ribosomal protein fusion product 1)
- UBB (ubiquitin B)
- UBC (ubiquitin C)
- WNT5A (Wnt family member 5A)
- WNT7B (Wnt family member 7B)

Gene set: activation of mapk activity
The initiation of the activity of the inactive enzyme MAP kinase (MAPK). (Gene Ontology, GO_0000187)
Link: http://amigo.geneontology.org/amigo/term/GO:0000187
